Disease: multiple epiphyseal dysplasia 4
Species: Homo sapiens
Database: Rat Genome Database disease ontology annotations
Description: A multiple epiphyseal dysplasia that has material basis in homozygous mutation in the SLC26A2 gene on chromosome 5q32.
Identifier: DOID:0070300
Synonyms: autosomal recessive multiple epiphyseal dysplasia; EDM4; MED4; MULTIPLE EPIPHYSEAL DYSPLASIA TYPE 4; multiple epiphyseal dysplasia with bilateral patellae; multiple epiphyseal dysplasia with bilayered patellae
Parent terms: is a autosomal recessive disease; is a multiple epiphyseal dysplasia
Evidence codes: EXP inferred from experiment; IAGP association of genotype and phenotype

Genes annotated directly (1):
- SLC26A2 (solute carrier family 26 member 2): EXP from CTD; IAGP from ClinVar; IAGP from OMIM; 7 more
